Organism: Homo sapiens
Source: Enrichr library Rummagene signatures
Set type: gene sets mined from supplementary tables of open-access papers
Resource: https://rummagene.com/

Labelled down (1755):
RAB9B, ETV2, PIP5KL1, NCAPH, PDE6C, CORO6, DTWD1, PPL, DKK1, RAX, ELFN2, SVOPL, CENPF, PI4K2B, MRPL12, SMYD3, QPRT, INHBE, TM6SF2, SORCS3, MYL10, NUDT5, ARL5B, TBX20, MAP3K13,
PROX1, RGS7, FA2H, ADGRF1, GGT7, CRMP1, PDSS1, SGO1, MT4, ANKLE1, RPH3A, TINAG, CHRNA9, KNDC1, OBP2B, PRIM1, APBA2, EEF1G, IL25, SUPV3L1, GJD2, OOEP, ATP2C2, PITPNM2, USH1C,
NOXA1, VWC2, DLGAP5, ETNPPL, PRODH2, EFNA3, MICAL2, TLX3, TM4SF5, CYP7A1, KCNF1, MYCL, SERPINA7, AGR2, CHCHD6, FEZF1, LRTM2, KBTBD12, SCN10A, LYPD2, PADI3, ASPA, TREX2, RBP2, HAP1,
ERC2, ESPN, ZFP57, UROC1, CRYGS, KCNIP4, BPIFB6, COXFA4L2, IAPP, HHIP, CPN1, SALL3, PAX9, FBXO32, ART1, ADGRG7, PUF60, FEZF2, CD177, HIRIP3, ELMOD1, SLC35D3, ZP3, ASTN2, KIF11,
HKDC1, GOT1L1, GRM5, KIF23, MUC2, EGR4, TSPAN10, CCDC13, ASIC2, RAD51, RXFP2, POLQ, CHCHD4, GJD4, PEX19, SV2A, PDE1C, KRTAP5-10, LRFN2, OPN1MW3, GATA4, GPC2, PCBD1, NUP133, LHFPL4,
BHMT2, AADAC, SERPINA12, PPIF, ELANE, UPK3B, OXNAD1, SULT1E1, CHST8, GLYAT, TMEM191B, CPA4, EXO1, GP9, LRRC4C, TRHR, BARX1, PNMT, KISS1, FBXO7, SPRR3, SPAG16, DEPDC1B, SLC47A2, PKHD1,
HOXB13, HAUS2, OLFM2, PLA2G2F, PBK, YIPF7, SLC6A17, STYXL1, FOXD4L6, FOXD4L1, MYO15B, AMPH, SCG3, FOXG1, ALX1, GYPB, F13B, ISX, PDE4C, MYT1, ABLIM3, RORB, ITIH3, MASTL, GPR21,
GOLT1A, SHMT2, MPP3, KRTAP8-1, CNFN, BEX3, TMEM59L, POLD2, CTRB1, FAM3D, CDC45, CCNA1, CBLN4, REG4, CAP2, JOSD1, IFNA1, EGFL8, LRRC10, TMEM54, CALN1, NKX3-2, DGKB, ZRANB3, SCEL,
TXNRD3, NKPD1, TECTA, TRPA1, IFNA5, CHRNA2, HPCA, SEZ6, ACSM1, HOXD11, FSD1L, HBQ1, PMF1, PGBD5, PAX4, NGRN, WNT3, SFTPB, LSS, PSMA7, FZD10, CCL25, PPP1R14D, TIMP4, KRT1,
PKLR, GNB3, EEF1A2, POU6F2, CUBN, KRTAP5-7, AOC1, OTOP3, PSORS1C2, SP5, ASGR1, NDUFA12, WSCD1, MMP24, RAD18, GABRG3, ENTPD8, CNNM1, LRP2, MT3, SPAG1, ANKRD9, SEZ6L, TUBG1, CYP4X1,
UTP14A, KRT36, ART5, CST9, PCSK9, HSD17B2, FAR2, CCDC85A, HEPACAM, GLI1, GFAP, AKAP14, SLC25A31, BAIAP2L1, C8G, GPR22, DDX25, GJE1, TCF21, CHEK1, ORC1, CFAP52, GPX6, GJB6, HIGD1B,
CDC25C, LONRF3, ORC6, CUZD1, CACNA1B, MRPS35, BUB1B, ANKRD13B, PDHA1, RSPO4, SMOX, LYG1, ITIH1, NOTUM, PNCK, GYPA, SPC25, ARNT2, SOWAHA, LRRC27, HCN1, RAB33A, GTSF1, CHRNA7, FGD6,
PLK1, IMPA2, EN2, GNG3, NR2E3, MCM8, KCTD8, ANKRD2, UTS2, HNF1B, LONRF2, NPAS1, DOK5, NME4, KIF22, PFKFB1, BRSK2, SERPINB11, SNCB, MAP3K9, COL20A1, BPIFC, MAD1L1, SLC38A4, TAT,
ATP4B, KLK4, RBP3, FGF20, NPPB, LMO3, WNT3A, ITPKA, CKAP2, IFNA17, OLIG2, CPA1, DNAAF11, RIMS1, DCT, CYC1, HOXA3, DISP2, HMGA1, SLC22A7, OTUD3, F3, TYRP1, MYF6, TROAP,
CPNE4, MIP, DAP3, HNF1A, TAF1D, NOC4L, NETO2, FLNC, RALYL, B3GAT2, COQ6, CCL28, PHOX2A, SLC2A1, IQGAP2, ATP6V1G2, CKAP2L, CD320, KLK10, IGLL1, SLC38A5, PAQR5, DLGAP2, KRT76, ADAM11,
ACOT4, SERPINF2, ZPLD1, ANXA10, SPINK5, SLC5A11, CAPN6, PROK2, STOML3, CCNE1, PPP1R3G, IDO2, AGTR1, SHISA3, ASB17, ANKRD6, CENPH, AGER, KRTAP16-1, LRRTM3, GTSE1, HRH3, EDARADD, CELA1, GPT,
BAG2, NUSAP1, IGSF11, ST8SIA3, GRM8, LIG1, ODAD4, GUCA2B, SERPINI2, TEAD4, ADAMTS18, AP3B2, GRPR, STAB2, SYCN, KCNJ18, CNTN6, ARHGEF7, DNASE1, SKP2, TRIM63, LY6G6C, ATP1B2, GJB5, SPINK8,
KDM3A, WFDC1, CLSTN3, CDCA2, GRM3, ADPRHL1, RGS9, SPAG5, KCNJ1, SERPINA5, CYP1A2, POLD3, HIC2, OTOR, MCCC2, CDKN3, SPAG6, TRIM27, H1-10, SYT7, GRIN3A, TGM3, TCF23, KRTAP26-1, MYPN,
RCVRN, SLC26A1, GFUS, PRR11, KCNE2, ZIC3, SPP2, SUV39H1, RETNLB, POPDC1, DYRK1A, KIF4A, CENPA, KCNC4, CDH20, TRIM15, PAX3, CPLX3, CST9LP1, TARBP2, FMO4, PCP4L1, IL36RN, TPX2, ABCA13,
WNT7A, SYT5, CALCR, MAP3K6, HK2, LEAP2, LYPD5, KRTAP12-2, PARP1, TRPM3, PTK6, IFNA6, PLXNB3, SLC34A3, KEL, SPRR2D, FOLR1, DAW1, CSPG5, KCNH5, GATA5, NCAPD2, SCGB1A1, A1CF, PAH,
PPY, DAPL1, TSPOAP1, PPP1R1C, L2HGDH, TMEM144, SLC17A3, DCX, SYNGR3, FKBP4, STIL, SLC5A10, CABYR, CLPS, RGS6, ADHFE1, AQP8, DISP3, SLC7A13, PKHD1L1, SDS, CCNF, INHA, CCDC32, ACHE,
SERPINA6, RASSF6, PTPRT, KCNT1, DMBX1, IVL, HOXA2, ERRFI1, LRRTM1, NKX2-2, CST8, RCL1, CDKL1, CLEC4G, MORC4, POC1A, NEUROD6, CACNA2D4, KRT26, EID3, PDXP, NEFM, TMPRSS15, RUFY3, TM4SF20,
ASPH, TAB3, RRP15, PGC, CLDN18, ACP3, PRG3, CACNG1, SLITRK4, SLC25A21, NRXN1, UNG, LAP3, NPPA, OPN1MW, RAD51AP1, ATP2B2, L3MBTL1, PDX1, OLFM3, ZCCHC12, RAB3A, SLC22A6, TBC1D24, DUS1L,
SOAT2, KRT33A, MST1, SALL4, CRYBB3, ZMYND19, NKX6-2, KRT82, SOCS7, BMP8B, HEMK1, USP29, SLCO4C1, SGK2, S100A5, MYBPC3, WDR59, SLC51A, LMOD2, TDRD9, KRTAP2-1, GRPEL1, TMC5, RHCG, GYPE,
AKR1D1, SLITRK5, TMEM121B, DHRS2, FTCD, PCSK4, PAK5, ITIH4, GCK, CENPP, SLC22A2, CLDN22, CPNE9, UPB1, GC, CTH, SLC34A2, CDK3, CCKBR, GPR151, PRKAR1B, OTOG, RSPO3, GCGR, SSTR4,
PASK, MSTN, RNFT2, GABRA3, OTX2, ANKK1, LRRC23, DTYMK, OPRK1, GHRL, RAB39B, TH, PTPN5, SYNGR1, RIBC2, KIF4B, TULP2, SCN11A, ICA1L, PCDHA5, CBS, JPH3, RNF157, PSD2, ABCG8,
MRPL15, CCDC40, PLCZ1, RLBP1, CDT1, HRG, LCE1E, NRG3, OTOP2, GDF2, TST, RPA1, PCNX2, PNLIPRP2, SV2B, CACNG2, GAD2, FOXC2, APOB, ABCA12, TCERG1L, ENTPD3, RPS6KA6, PTCRA, POLR3G,
FOXD4L4, CENPE, HTR3A, HMX3, CEL, SST, L3MBTL4, CLDN2, KCNJ16, PPAN, RRN3P2, ZFP64, LCE1C, DOHH, TTC9B, RHBDL1, KRTAP2-3, NSUN7, RBM38, COLEC10, CACNB4, EPHA5, LRRC28, LRRTM4, CLCNKB,
SBK1, DUSP16, ALG13, AURKB, DMPK, F9, NHLH2, CPA6, SLC6A12, PLA2G10, ACY1, SPRR2F, DLL3, MS4A10, NMRAL1, SLC20A2, MPL, GLOD5, PACRG, ADCYAP1, LEFTY2, SLC6A11, RIMBP2, DNASE2B, IFNA13,
APCS, SNCAIP, SLC25A42, S1PR5, EMILIN3, SFTPA2, NRSN1, IFNA2, CHRND, FOXP2, NTRK1, OPN1MW2, GEMIN5, DIRAS1, CAND2, NAP1L5, DUSP15, NR0B2, SLC25A33, SCTR, KIF12, GSX2, SYPL2, RUNDC3A, BMP4,
IGSF9, NEK2, ST18, SLC39A5, ADAT2, KRTAP12-3, DDX4, GABRA5, CMTM5, CFHR2, GPLD1, KRTAP3-1, ENPP6, BCHE, GCG, CPNE6, GABRD, PRKAG3, PLN, PCSK2, FETUB, CYP1A1, OPN4, CUX2, SLC25A18,
NRCAM, ALPK2, SPRR2B, ATP8A2, LRAT, KRT16, SMCP, NEK11, CHRFAM7A, NAP1L2, PLCXD2, RECQL4, CDCA3, SLC24A5, C8B, DIP2B, EDN3, ARHGAP20, HPD, CTRL, TRPC1, COPG2, IL36A, SHBG, SLC37A1,
KLKB1, AFM, UMOD, EGLN3, MELK, F12, CHRNA5, MPO, EVPL, SLC35F4, MRPS22, AQP11, NR4A3, MRPS7, MCOLN3, BPIFA1, RFC5, ALDH3B2, CELF6, KRT2, RRN3, LRRC3B, BEX1, BRCA1, SERPINA10,
NXPH2, STMN3, CRYBB2, XTBD1, CNIH3, CTRB2, DKKL1, PHEX, CACNG5, DNASE1L2, PLA2G12B, RNF186, KRT32, SERPINB7, IFNA4, DYNLRB2, RNASE1, LAMP3, KCND2, GIP, DLX3, TAGLN3, SEMA4G, CADM2, ODF4,
SI, RRM1, DACH2, FIGNL1, ABCG5, GPX2, GP2, CDHR5, SLC22A23, ALDH5A1, VIP, SLC17A4, CHRNB2, NEIL3, TTC21A, TPSB2, HRNR, PCDHA3, TMEM82, TRIP13, OVOL1, LCE1B, SLC4A9, DRC2, FOXM1,
ATP6V0A4, CASKIN1, CCKAR, LIMCH1, CPS1, GOT2, NPC1L1, ATP6V1G3, ZBTB16, AMBN, ANKEF1, MS4A3, H2AC8, SLC4A1, E2F8, GRAMD1C, VSX2, AWAT2, NPSR1, FAT3, NR2E1, IGF2BP2, SLC5A12, LIPC, LBX1,
GINS1, LRRC19, TRPV3, H2AX, ZKSCAN2, TTC36, IFRD2, BCAN, OPCML, H2AC4, HYI, PNLIPRP1, BEST2, TAC4, TG, STARD4, GSTT4, ALLC, IL20RB, PHF21B, LSM3, KRT4, HNF4A, SLC5A2, HMX2,
OPRL1, GKN1, CNTN4, MCF2L, LRRC8B, SPDEF, ACOT12, NSL1, DHFR2, EYA1, PRPH2, MBL2, CLTRN, TUBE1, PNKD, NCAPH2, SORCS1, NTSR1, PCSK1N, DSC1, CSAD, SLC7A14, DNER, EFNB3, MRPL11,
GRHPR, PPAT, ATP4A, SLC6A19, MAGEE2, DLX1, IFNA14, FBXL14, IL36B, KLHL31, ASIC5, POMC, CGA, GFRA4, TBC1D21, EPX, CAPNS2, BEX2, MUC13, CLCNKA, ENAM, PHF19, FGFBP1, TTK, LIN7B,
GPM6A, SLC17A2, GNG13, NR1I2, SYT16, KLK6, CLEC4F, STK33, FOXD4, CPLX1, BAIAP2L2, ELAVL2, CFAP263, CCDC116, SFTPA1, PDLIM5, SNAP25, SH3GL3, HOXC13, LRRC3, SLC4A10, CRYBB1, IHH, SMPD3, KLK5,
FLACC1, PLAGL1, DBX1, GFI1B, PNOC, THEM5, FOXA3, PLA2G1B, SMC1B, MAPK12, NAGS, PRDM13, REC8, DNAAF1, PPFIA2, MIOX, KRTAP3-3, ALOX12B, PRSS3P2, RAB3B, NPPC, SPINK2, ESCO2, SHD, ATL2,
KRT86, SPRY4, KCNE5, IFNA7, KCNB1, IL1RAP, CCNO, DSPP, UGT2A3, HHATL, SLC35F1, POLR1D, KIF21A, BAAT, LRRC34, H1-8, HS3ST2, TRAF4, KLF1, ST8SIA1, RHPN1, TFRC, APOF, PHACTR3, SLC22A10,
GABRA4, PPP1R1B, HELLS, CADPS, C8A, ABCB6, NELL2, RRAGD, TTYH1, PHLDA2, RSPH4A, HOXB9, ONECUT1, KCNE1, CTNNA3, BRD8, SPRR2G, SLC6A14, DBF4, SPOCK2, PANX3, ELOVL2, NLRP6, TEX12, PFKL,
NKX6-3, CORIN, ELOVL3, RALGPS1, KRT24, MSH2, HMMR, UBQLN3, BMP8A, ZIC1, SLC22A1, MCM10, SLC34A1, SULT1C2, ACTL6B, AGR3, GML, LPO, IFNA8, MCM2, ALOXE3, RHAG, DPF3, FANK1, S100A3,
TEKT5, KLF14, CCNB1, PHYHIP, SLC6A1, KCNJ12, PRSS2, SLC23A3, MCM5, KRT35, SPHKAP, TBXT, CHST13, BAIAP3, NMNAT2, ITPA, PBLD, CASP14, ICA1, NDC1, CMTM4, DPYSL5, PPAN-P2RY11, MRPS30, KIF15,
WDR17, CNPY1, IL31RA, HTR2C, ZDBF2, POLR1A, UTP14C, TMPRSS5, TSPAN15, LRRTM2, HAL, COX6B2, HS3ST3A1, SCG2, IGFBPL1, SHH, KLF15, RSPH14, CLEC2L, ATCAY, IRX6, CDCA7, TBR1, PIGA, KCNK4,
ZCWPW1, RIT2, KCNK3, KCNB2, TRIM31, CES5A, ABHD11, INHBC, CACNG6, ST6GALNAC1, KLHL29, ACER1, MEP1A, KLK7, ASIC3, CACNB2, TACC3, TRIM67, TREML1, SLC25A23, AARD, GP5, TSGA13, AURKA, ELOVL4,
SRD5A2, ECHDC3, HCRT, RHBG, GLS2, XIRP1, L1CAM, MEPE, TFF2, FBXO16, AADAT, BTC, KL, PARD6B, NUP155, PIM3, NUDT11, ONECUT2, FHAD1, SPAM1, SLC27A2, NRIP3, ABCB11, LIPH, DEGS2,
OTOP1, C1QBP, COL4A4, CELF3, ACOXL, PLLP, AGMAT, SEC14L3, RAD51B, FABP6, RANBP3L, PPP1R12B, RESP18, KLHL23, NCAN, MYO1A, PZP, TGFA, ADAMDEC1, ADD2, PYCR3, SPIRE2, DCDC2, FXN, PCDH8,
ESRRG, HASPIN, SLN, CFAP53, TNIK, PEX1, SPATA19, SLC17A8, FGF6, CDK5R1, SLC13A4, PCDH20, SLC1A6, CTSG, DPYS, RLN2, AGRP, UPP2, PDZK1, RPS6KL1, AANAT, GCAT, PITX3, SGCZ, DYNC1I1,
PRODH, SPINK4, GMNN, PLG, CYP8B1, HNF4G, TRPM5, CDX2, ATMIN, SLC7A3, SLC26A4, ICAM4, EDN2, NETO1, HES5, ADORA1, DHFR, SGPP2, SPRR2A, FREM2, TMEM74, CACNB1, IL1A, ANXA9, SYT1,
RHD, SLC22A17, ACADS, TREH, PDC, GINS4, NCK2, ZBBX, MARCO, CECR2, DSC3, GPR37, MTHFD1L, PMFBP1, SLC25A15, SLC22A25, CCNB2, KLK12, SKOR1, TM4SF4, GCKR, RLN1, SAA4, CLDN16, CDH4,
JPH1, MMEL1, PMF1-BGLAP, KNL1, ST8SIA2, SLC27A5, DOK7, NEUROG2, SARM1, LHX9, SCGN, ASF1B, PLCXD1, BARHL1, DCPS, APOA4, IGLL5, ADARB2, VDAC1, CST9L, GPR12, CENPV, PIP5K1B, EFHC2, ASB4,
FGF22, DSCC1, BIRC5, AZGP1, LRFN5, PTF1A, SCN1A, ODAM, MOS, CHD5, LIN9, GAST, MPST, FBXO15, DPF1, SERPINB2, JPH4, VWCE, TMPRSS4, MYH8, NRG4, FOXD3, KHDRBS2, CDC7, GUCA2A,
HES2, DEFB129, CFHR1, C1QTNF4, B3GNT5, CYP24A1, HMGA2, LRR1, EVX1, ASB9, HAT1, ANK2, CPVL, ACE2, FGF13, SLC44A4, CLDN1, MLXIPL, MAPK8IP1, PADI6, GRID1, NEFL, ACR, LRGUK, GABRB1,
JAKMIP2, FAM3B, OCA2, ABCA4, PDZK1P1, TEKT1, KRT84, SEMA5B, COL22A1, PROM1, REEP6, MAPK8IP2, ARPP21, XKR5, VPS37B, SLC30A2, SLC17A1, PIK3C2G, OMG, F11, SLC47A1, SERPINC1, ACY3, ZP2, PSAT1,
PIK3C2B, LINGO2, MEIG1, ST6GAL2, KRT27, NPB, NOG, TMEM116, KRT25, SCNN1B, THPO, NRL, NCAM2, GALNT13, WNT6, SLC22A9, MAGI1, CRISP1, KCNJ11, NTSR2, CALCA, ASIC1, GDAP1, PRSS3, SCT,
FOXD4L3, GADL1, GSPT2, PLAC1, SPSB4, FSTL5, RRM2, IGF2BP3, HOXD1, SLC30A10, RDH16, LHX1, HYDIN, CYP46A1, CEP83, DDC, NECAB3, IFNA21, HOXD13, HMX1, LPIN1, KRTAP2-2, TECRL, MKI67, CRIP3,
TCF19, GRIFIN, RRH, DPP10, ZCCHC18, PXT1, GJA3, SPRR1B, SH3BP4, GKN2, AMDHD1, MASP2, HOXD10, TSGA10IP, THSD7B, SEZ6L2, SLC8A3, GPD1, CSMD3, CORT, SLC4A5, NUDT10, DUSP4, OIT3, ADCY8,
GRWD1, UCN, VSIG2, KNTC1, RIMS2, GRP, SOX21, CLDN19, SCN8A, LHX2, IGF2BP1, ANKS4B, GATA1, PDK1, TPO, DHRS7C, MYCLP1, NOL4, BPIFB2, GNG4, MYBPHL, PUS1, CHAF1A, GDAP1L1, PHB1,
MPPED1, TMIGD1, MATN1, DTL, CFAP65, CENPI, METRN, SHROOM2, NIPAL1, DCTD, SLC10A1, GRIK1, SYCE2, FOXK1, POPDC2, CTRC, RAG2, SGCA, MRPL53, EPHA8, GLTPD2, DYNLT5, OTC, LIM2, AQP9,
NRGN, NRM, ADGRF4, GAL3ST1, KPRP, ATP1B4, OLAH, TDO2, KLK9, HPX, RTKN2, ATP7B, SLC23A1, HCN3, BCO1, CEND1, G6PC1, SMPD4, FGA, RPA2, SCG5, PAFAH1B3, HSPA1L, UNC13A, INSL5,
NRK, NR4A1, PPFIA3, KRTAP5-2, PRG2, KRT71, TIMM44, CHAF1B, FOXA2, FGL1, SH3GL2, PDIA2, CNGA2, PSAPL1, TRIM62, NKX2-3, SYP, NECAB2, WFIKKN1, OBP2A, EGFL6, GRTP1, PTH, KRTAP17-1, KCNJ3,
LIPF, CLIC3, PRSS1, CLDN11, SERPINA9, CBR1, PRPH, TRIM10, IL36G, ALDH8A1, PEMT, CPB1, SVOP, ADCK5, FGF14, TNNI3, ERCC6L, ARL14, TONSL, DIO1, CBLN2, NXPH3, VSIG1, KREMEN2, RPP25,
TEKT4, ZMYND10, PSCA, SLC25A2, TMEM52, MXD3, MYOD1, DAB1, OC90, RPTN, PEX5L, SUV39H2, CCNA2, ABCC2, SPATA20, MAP3K7, OPN1LW, RACGAP1, RAD9B, GPA33, IFNA10, CFAP44, PANK1, MADCAM1, MMD2,
CCIN, PAX7, INSM1, ROS1, TRPC5, RHCE, BLM, ETNK2, PPM1E, PCDHGB7, KCNIP2, PNMA8A, HLF, PDYN, KDM5D, FOXD4L5, CABP2, VSIG8, TDRD1, ATP6V0E2, TTC9, APC2, GJB1, GPR158, PTPN4,
MRPS2, GNMT, OLIG1, VSNL1, TGIF2, AIRE, CEP55, PTCD3, CDH7, SCNN1G, ACBD7, HAO1, ISL2, SPC24, CACNG3, GATD3, PLEK2, CRP, GEN1, SLC6A18, SLC25A27, ACSM5, TPSAB1, CHRNA4, CDCA5,
NME6, PTCH1, PTBP2, CHN1, SATB2, HECW2, XKR6, MDH1B, UPK1A, KRTAP2-4, SULT4A1, SCGB3A2, MRO, SYT4, SP8, MYO7B, DDX3Y, GABRG2, HMGCS2, NR1H4, KCNU1, SLC38A3, MST1L, DLGAP1, TMEM191C,
SP7, CDCA8, ST8SIA5, MTTP, LHFPL3, GCNT3, PON1, TRAIP, NLRP10, SULT6B1, PNMA1, CCDC81, DCST1, GPR83, DEPDC1, SLC26A3, CLDN17, PLA2G3, HDDC2, DAAM2, SPRR2E, TRIAP1, WEE1, CRYGN, ADH4,
CHRNA3, TRIM9, IFITM5, MCM7, DRD2, CHRNA10, SLC6A3, SLC18A1, SHMT1, PXMP2, PCDH9, CACNG4, NKX2-1, TEAD2, DLX2, GRIN2C, ZWILCH, CDH16, P2RX1, HSPA14, POLE, CALB2, CHIA, NKX2-5, STYK1,
TECTB, MAGEL2, IFNA16, VWA2, HAND1

Gene set: PMC6276789-NIHMS1510876-supplement-2.xlsx-Down In Cdh1 Ko V other-Down In Cdh1- - Pik3Ca Tumors Compared To All Other Mouse Models
Study: PMC6276789
